Organism: Mus musculus
Source: miEAA, miRWalk GO mature

microRNAs (7):
- mmu-miR-24-3p
- mmu-miR-223-3p
- mmu-miR-301b-3p
- mmu-miR-15a-5p
- mmu-miR-7b-5p
- mmu-miR-19b-3p
- mmu-miR-34b-5p

microRNA set: GO0001661 conditioned taste aversion
